hsa-miR-3942-5p
Homo sapiens, Harmonizome dataset TargetScan Predicted Nonconserved microRNA Targets

Link: http://www.targetscan.org/cgi-bin/targetscan/vert_70/targetscan.cgi?mirg=hsa-miR-3942-5p
Set type: microRNA
Association: target gene-microRNA associations predicted using nonconserved miRNA seed sequences
Measurement: association by computational motif search

Genes (321):
INTU, NRG1, TNFSF4, TRIM43, ZFAND1, IL2RA, TRIM43B, UGT8, B3GALT2, TCEAL9, FSIP1, C9orf72, THAP1, NEK1, ANKLE2, TMIGD1, ERAP1, OTOGL, POPDC3, GCG, DIP2C, LARP1B, CDK15, GPATCH11, PCDHA9,
IREB2, COX15, DNAJC28, WSB1, SLC1A1, PPP2CA, IL17RB, HIGD1A, RNF125, NDNF, MRPS30, ZNF2, ZNF425, RPAP3, RSPO2, TRAM1, ASPH, MGAT2, CIP2A, ZBTB26, DNAJA4, ADAM28, STEAP2, DNHD1, ZNF804A,
NR2F2, PPIL4, TNFRSF19, HSPA4L, PCDHB14, NHLH1, PDP1, BHMT, PHIP, CCDC190, TLR8, ZNF420, FCRL1, NWD1, TCF24, C15orf40, PDGFD, ABCA8, ANXA2R, CALHM6, AMIGO3, RAPGEF6, PITPNB, ZNF470, ZW10,
TGDS, ZIC4, IL22, CDCA7, MBD2, SLC25A14, PDE6C, SLC20A1, HNF4G, TP53TG3B, CXCL16, PPA1, SEC23B, STAMBP, KLHL1, TP53TG3, GNGT1, NIP7, SCOC, AVPR1A, CD302, VDAC1, ABCC9, ZNF264, PLEKHA5,
CALCA, GLIPR1L1, CLIP4, LY75-CD302, ZSCAN20, DOK6, YIPF5, DOCK11, GFRAL, NTN4, PHETA2, ST6GAL1, DENND10, MARCKS, PXYLP1, KDM4D, EHF, LUZP2, LSM8, GPA33, TTPA, ZNF441, CFHR4, GMFB, GANAB,
SUV39H2, SRSF8, PPIL6, RECQL, SYAP1, JRK, CD36, DDX42, FSTL3, MSR1, SEC13, PIGW, DUXA, LOC100130451, EPHA6, ACTR2, CEP55, IBSP, CH25H, AMMECR1, SERPINB9, DCTN4, GFM2, TMEM218, CCDC179,
TUT7, IFRD1, DCAF12, SHISAL2B, RASD1, NLRP9, DISC1, POLR3G, NCAPG2, ZNF567, CATSPERT, MTRF1L, CFL2, TNFRSF11B, TOGARAM1, RNF166, CFHR3, ZNF200, MOB1A, MAGEB18, FAM135A, C14orf39, SLCO3A1, COL10A1, SORT1,
ZNF793, GABPB1, TMEM106B, RBL2, ICAM5, TOMM34, CAVIN2, HTR2C, NAIP, SEMA3E, RB1, CEP162, IKZF4, CD46, CDC50B, OR2L13, PAPOLG, PRTG, TMEM26, ZNF146, PDC, PUS3, NIPSNAP3B, RO60, ING3,
CDH13, PIP5K1B, KIAA0319, IGF2BP1, BBIP1, CALCRL, KIAA1217, PPP2R5C, CCDC102B, CENPQ, XRN2, GPM6B, SPATA22, THAP12, TBCC, PRH2, FAM13C, BBX, YY1AP1, GRIA4, MAGEB10, ZMYM4, MPRIP, MYF5, NPR3,
CLXN, PAFAH1B1, TTC33, CXCR4, PHF3, LPAR4, TLK1, TNFSF9, ZPBP2, SLC35F5, SKAP2, PTAR1, NEK4, SAXO6, FAM228B, ATG4C, TOMM20, SH3GL2, RAD52, UBLCP1, SLC35F1, HTR4, TICAM1, PCSK6, PCDHB6,
FLRT3, SERINC1, HCRTR2, SEC23A, MME, OTUD6B, CDKN2AIP, ECHDC1, HTR1F, MIS18BP1, CREBRF, ACBD5, DPY19L1, ZNF529, IGSF11, C1orf185, ENTPD3, ABCD2, LYPLAL1, MPC2, EFR3A, ZNF776, FNDC3A, STAMBPL1, SLC39A6,
TBC1D4, MIA2, KCNV1, RTRAF, ZNF547, CR1, ZIC3, KIF21A, GLRX5, ZNF800, GID8, EML1, NALF1, CNN3, TMEM74, APRG1, C8orf82, SCD, RBM12, GBP5, AP1S3, ADD3, SNX5, TPX2, RPS6KA5,
DCAF17, SLC13A1, PEG10, GLRB, SMPD3, ABCA1, RASGEF1A, ADGRF5, SELENOP, ZNF546, TMED7, ABI1, PARP11, MFSD8, MRGPRX2, GYG1, CKAP2, TCAF1, FNBP1L, SLC6A12, ADRB2
